Disease: multiple epiphyseal dysplasia 3
Species: Danio rerio
Database: Alliance of Genome Resources disease annotations
Description: A multiple epiphyseal dysplasia due to collagen 9 anomaly that has material basis in heterozygous mutation in the COL9A3 gene on chromosome 20q13.
Identifier: DOID:0070304
Synonyms: EDM3; multiple epiphyseal dysplasia 3 with or without myopathy
Parent terms: is a autosomal dominant disease; is a multiple epiphyseal dysplasia due to collagen 9 anomaly
Evidence codes: IEA electronic annotation

Associated genes (1):
- col9a3 (collagen, type IX, alpha 3): implicated via orthology, IEA based on COL9A3 (Hsa)
